Organism: Homo sapiens
Source: Enrichr library Reactome Pathways 2024
Set type: genes taking part in a curated pathway
Resource: https://reactome.org/download-data

Genes (9):
- HRAS (HRas proto-oncogene, GTPase)
- IGF1 (insulin like growth factor 1)
- IGF1R (insulin like growth factor 1 receptor)
- NRAS (NRAS proto-oncogene, GTPase)
- IGF2 (insulin like growth factor 2)
- SHC1 (SHC adaptor protein 1)
- SOS1 (SOS Ras/Rac guanine nucleotide exchange factor 1)
- KRAS (KRas proto-oncogene, GTPase)
- GRB2 (growth factor receptor bound protein 2)

Set: SHC-related Events Triggered By IGF1R
